Organism: Saccharomyces cerevisiae
Source: YeastEnrichr library GO Biological Process 2018
Set type: genes annotated to a Gene Ontology biological process

Genes (36):
AFG2, CAF4, HRR25, IPI1, IPI3, LAS1, MAK11, MAK16, MAK5, MDV1, MRT4, NOC2, NOP8, PUF6, REA1, REI1, RLI1, RLP7, RPF1, RPF2, RPL11A, RPL11B, RPL40A, RPL40B, RPL7A,
RPL7B, RPL8A, RPL8B, RRP14, RRP15, RRS1, SNU13, SYO1, TRM112, YTM1, YVH1

Gene list: RPL12B
